Organism: Homo sapiens
Source: GenCC gene-disease validity submissions

Genes (1):
- NDE1 (nudE neurodevelopment protein 1): supportive (autosomal recessive, Orphanet) PMID:22526350

Disease: hydranencephaly
Identifier: MONDO:0016344
